IKBIP
Homo sapiens, miEAA, miRTarBase mature

microRNAs (16):
- hsa-miR-934
- hsa-miR-320a-3p
- hsa-miR-513b-3p
- hsa-miR-138-1-3p
- hsa-miR-16-1-3p
- hsa-miR-499b-5p
- hsa-miR-431-5p
- hsa-miR-186-5p
- hsa-miR-4494
- hsa-miR-155-5p
- hsa-miR-222-5p
- hsa-miR-30a-5p
- hsa-miR-580-3p
- hsa-miR-539-5p
- hsa-miR-5003-3p
- hsa-miR-124-3p
